Organism: Homo sapiens
Source: Enrichr library PFOCR Pathways 2023
Set type: genes read from a pathway figure of a published paper
Resource: https://pfocr.wikipathways.org/

Genes (43):
- ATM (ATM serine/threonine kinase)
- ATR (ATR checkpoint kinase)
- BRCA2 (BRCA2 DNA repair associated)
- CD4 (CD4 molecule)
- CDC25A (cell division cycle 25A)
- CDC25C (cell division cycle 25C)
- LIG3 (DNA ligase 3)
- LIG4 (DNA ligase 4)
- MGMT (O-6-methylguanine-DNA methyltransferase)
- MLH3 (mutL homolog 3)
- MPG (N-methylpurine DNA glycosylase)
- MSH2 (mutS homolog 2)
- MSH3 (mutS homolog 3)
- NBN (nibrin)
- PARP2 (poly(ADP-ribose) polymerase 2)
- PMS1 (PMS1 homolog 1, mismatch repair system component)
- PMS2 (PMS1 homolog 2, mismatch repair system component)
- POLD1 (DNA polymerase delta 1, catalytic subunit)
- PRKDC (protein kinase, DNA-activated, catalytic subunit)
- RAD17 (RAD17 checkpoint clamp loader component)
- RAD23A (RAD23 nucleotide excision repair protein A)
- RAD50 (RAD50 double strand break repair protein)
- RAD51 (RAD51 recombinase)
- RAD51C (RAD51 paralog C)
- RAD51D (RAD51 paralog D)
- RAD52 (RAD52 DNA repair protein)
- RAD9A (RAD9 checkpoint clamp component A)
- RAD9B (RAD9 checkpoint clamp component B)
- SSB (small RNA binding exonuclease protection factor La)
- TDG (thymine DNA glycosylase)
- TDG-PS
- TP53 (tumor protein p53)
- TP53BP1 (tumor protein p53 binding protein 1)
- TREX1 (three prime repair exonuclease 1)
- TRP53BP1
- UNG (uracil DNA glycosylase)
- XPA (XPA, DNA damage recognition and repair factor)
- XPC (XPC complex subunit, DNA damage recognition and repair factor)
- XRCC2 (X-ray repair cross complementing 2)
- XRCC3 (X-ray repair cross complementing 3)
- XRCC4 (X-ray repair cross complementing 4)
- XRCC5 (X-ray repair cross complementing 5)
- XRCC6 (X-ray repair cross complementing 6)

Gene list: PMC4613136 F1
Study: PMC4613136
